# levorphanol

Organism: Homo sapiens
Source: Probes & Drugs

Targets (20):
- GRIN2A (glutamate ionotropic receptor NMDA type subunit 2A): biochemical pActivity 5.58
- SCN1A (sodium voltage-gated channel alpha subunit 1): biochemical pActivity 4.6
- SLC22A1 (solute carrier family 22 member 1): cellular pActivity 5.1
- OPRM1 (opioid receptor mu 1): biochemical pActivity 7.24
- SIGMAR1 (sigma receptor chaperone 1): biochemical pActivity 8.72
- GRIN2B (glutamate ionotropic receptor NMDA type subunit 2B): biochemical pActivity 5.58
- MRGPRX2 (MAS related GPR family member X2): cellular pActivity 4.75
- KCNH2 (potassium voltage-gated channel subfamily H member 2): biochemical pActivity 4.87
- GRIN2D (glutamate ionotropic receptor NMDA type subunit 2D): biochemical pActivity 5.58
- OPRD1 (opioid receptor delta 1): biochemical pActivity 7.24
- SCN2A (sodium voltage-gated channel alpha subunit 2): biochemical pActivity 4.6
- ACHE (acetylcholinesterase (Yt blood group)): biochemical pActivity 4.6
- OPRK1 (opioid receptor kappa 1): biochemical pActivity 7.24
- GRIN2C (glutamate ionotropic receptor NMDA type subunit 2C): biochemical pActivity 5.58
- GRIN3B (glutamate ionotropic receptor NMDA type subunit 3B): biochemical pActivity 5.58
- ADRA2A (adrenoceptor alpha 2A): biochemical pActivity 4.72; cellular pActivity 5.05
- GRIN3A (glutamate ionotropic receptor NMDA type subunit 3A): biochemical pActivity 5.58
- SLC6A4 (solute carrier family 6 member 4): biochemical pActivity 6.76
- GRIN1 (glutamate ionotropic receptor NMDA type subunit 1): biochemical pActivity 5.58
- SCN3A (sodium voltage-gated channel alpha subunit 3): biochemical pActivity 4.6
